Organism: Mus musculus
Source: Gene Ontology annotations
Aspect: biological process
Evidence codes: IMP mutant phenotype

Genes annotated directly (1):
- Knl1 (kinetochore scaffold 1): involved in, IMP PMID:35167144

GO term: attachment of meiotic spindle microtubules to kinetochore
The cellular process in which spindle microtubules become physically associated with the proteins making up the kinetochore complex in meiosis.
Identifier: GO:0051316
Synonyms: attachment of spindle microtubules to meiotic chromosome
Parent terms: is a attachment of spindle microtubules to kinetochore; is a meiotic cell cycle process; part of meiotic metaphase chromosome alignment
